Set: Zellweger Syndrome
Species: Homo sapiens
Database: Enrichr library DisGeNET
Set type: genes associated with a disease
Resource: https://www.disgenet.org

Genes (31):
PEX16, HSD17B7, PAF1, APOA1, PEX12, GPD1, GNPAT, HADH, PEX2, PEX14, ABCD2, PEX13, ABCD3, PEX19, ACOX2, PEX5, PEX10, PEX6, CAT, HSD17B4, TSPO, PEX1, PEX7, LPA, PEX11B,
PEX3, PEX26, CHRM3, PHEX, LAMP2, ABITRAM
